Gene list: coated vesicle (GO:0030135)
Species: Caenorhabditis elegans
Database: WormEnrichr library GO Cellular Component 2018
Set type: genes annotated to a Gene Ontology cellular component

Genes (20):
- ile-2 (L-type lectin-like domain-containing protein)
- ergi-2 (Endoplasmic reticulum-Golgi intermediate compartment protein 2)
- ile-1 (L-type lectin-like domain-containing protein)
- W09G3.8 (Immediate early response 3-interacting protein 1)
- tmed-3 (GOLD domain-containing protein)
- C26C6.9 (GOLD domain-containing protein)
- ergi-3 (Endoplasmic reticulum-Golgi intermediate compartment protein 3)
- fcho-1 (FCH domain only protein 2)
- Y18D10A.22 (pseudo)
- sel-9 (Suppressor/enhancer of lin-12 protein 9)
- yif-1 (Protein YIF1)
- tmed-10 (GOLD domain-containing protein)
- dab-1 (PID domain-containing protein)
- tmed-13 (GOLD domain-containing protein)
- tmed-4 (GOLD domain-containing protein)
- tmed-1 (GOLD domain-containing protein)
- tmed-12 (GOLD domain-containing protein)
- tag-138 (ENTH domain-containing protein)
- copd-1 (putative coatomer subunit delta)
- hipr-1 (Huntington interacting protein related 1)
